Set: PMC3958134-tx400402j Si 004.xlsx-PS up-Suppementary Table S3
Species: Homo sapiens
Database: Enrichr library Rummagene signatures
Study: PMC3958134
Set type: gene sets mined from supplementary tables of open-access papers
Resource: https://rummagene.com/

Labelled up (15):
- EYA4 (EYA transcriptional coactivator and phosphatase 4)
- GRP (gastrin releasing peptide)
- CDH6 (cadherin 6)
- CHRM3 (cholinergic receptor muscarinic 3)
- ZIC1 (Zic family zinc finger 1)
- PRKCH (protein kinase C eta)
- RBFOX1 (RNA binding fox-1 homolog 1)
- SPAG6 (sperm associated antigen 6)
- TNFRSF11B (TNF receptor superfamily member 11b)
- SYT14 (synaptotagmin 14)
- HMX2 (H6 family homeobox 2)
- FZD10 (frizzled class receptor 10)
- MYO3B (myosin IIIB)
- UNC80 (unc-80 subunit of NALCN channel complex)
- DOK5 (docking protein 5)
